Organism: Mus musculus
Source: Enrichr library Allen Brain Atlas
Set type: genes expressed above or below the brain average in a brain structure
Resource: http://www.brain-map.org/

Up-regulated or higher (301):
Abat, Acaca, Acly, Adamts10, Adh4, Agr3, Aida, Ak7, Akr1b1, Aldh4a1, Mak, Amigo2, Ampd2, Ankrd6, Antkmt, Arhgap12, As3mt, Asb4, Asl, Atg2b, Atp6v1g1, Aurka, Bace1, Bbx, Bcam,
C10ORF90, C14ORF166, C19ORF44, C20ORF96, Ca9, Calcr, Capsl, Carmil3, Cbln4, Ccdc180, Ccdc78, Ccl28, Cct4, Cdh22, Cdhr2, Cdhr4, Cds2, Cdyl2, Cfap100, Cgref1, Chd6, Cited1, Clcn5, Clcnkb, Clps,
Cntn1, Cntnap3, Colgalt1, Comtd1, Cops6, Cpa5, Crat, Crip3, Cryba2, Cspp1, Csta1, Gip, Cthrc1, Cul4b, Cyp51, Dach1, Ddc, Dgka, Dgkq, Dlec1, Dll1, Dnai3, Dnajc12, Dpysl5, Drc11,
Dtna, Dynlt4, Egflam, Elovl6, En1, Enkur, Erap1, Ero1a, Esr2, Fam149a, Fam184a, Fam193a, Fam8a1, Fan1, Fancl, Fbxo3, Fdft1, Fgd5, Fgfr3, fh, Foxj1, Frmd4a, Gab2, Gabra6, Gata3,
Gatad1, Gch1, Got1l1, Gp1bb, Gpc5, Gpld1, Gpr101, Gpr63, Grb10, Grem2, Grip2, Gyg1, Haus4, Hcrtr1, Hdac3, Hdac6, Hk1, Hps1, Hs6st2, Hsd17b12, Hsf5, Hspe1, Htr1a, Htr1b, Icmt,
Idh1, Idua, Ier3ip1, Ift46, Ift81, Insig1, Irx2, Irx4, Ism1, Itpr2, Kcnk7, Kcnmb1, Krtdap, Lamp3, Lancl3, Lax1, Lctl, Lhx1, Lmf1, Lonrf3, Lpin1, Lrrc36, Lrrc43, Lrrc46, Man2b2,
Maoa, Maob, Mapk15, Marchf8, Mastl, Mccc1, Meig1, Mrpl35, Mvk, Mxd1, Mybph, Nat8b-ps, Nbr1, Ncam1, Nfkbil1, Nlrc4, Nol7, Nsdhl, Nsfl1c, Nubp2, Odad1, Odad2, Opn4, Or2b11, Or52d1,
Or8i2, P4htm, Pafah1b3, Pank4, Panx1, Pcdh11x, Pcdhac1, Pcdhac2, Pcdhb6, Pelo, Pgap1, Pgm1, Pgrmc2, Phb1, Plekhg4, Pou2af3, Prkcq, Prkra, Prmt2, Psma6, Psme1, Ptbp2, Ptdss1, Ptov1, Ptpn11,
Tns1, Rab34, Rab9b, Ralyl, Raph1, Rbm6, Rcan3, Rgs2, Rhbdd1, Rimklb, Rit2, Rnf166, Rnf170, Ropn1l, Rpl37a, Rpl8, Rps17, Rps6, Rragb, Runx1, S100a10, Saxo4, Sc5d, Scrib, Sec24a,
Sfxn1, Sfxn4, Sgpp2, Sh2d7, Shmt2, Slc10a2, Slc10a4, Slc17a8, Slc18a2, Slc18a3, Slc19a3, Slc22a3, Slc2a1, Slc5a7, Slc6a4, Slc7a1, Slco3a1, Snrpd2, Snrpd3, Snx6, Sod1, Spag16, Spag4, Spag6, Spata18,
Spata24, Spcs2, Spg7, Stard13, Ston2, Stx3, Susd2, TAZ, Tekt1, Polk, Timm17b, Tm4sf20, Tmco1, Tmem176b, Tmem204, Tmem212, Tph2, Tra2b, Tram1l1, Trappc5, Trmt112, Trp53, Tspan6, Tsr2, Ttc12,
Ttll8, Ttll9, Tubgcp3, Tulp3, Ubap2, Ubxn7, Uck1, Ucn, Umod, Usp34, Usp9x, Vat1, Vit, Vps26c, Vwa5b1, Wnt16, Wnt5a, Wwp2, Xrcc3, Yars2, Zbtb2, Zdbf2, Zfp639, ZNF773, ZNF799,
Zw10

Down-regulated or lower (300):
Rgr, Ddx46, Fbxl18, Il17b, Il36g, Il18, ZNF705A, Ccdc148, Tent5d, Riok2, Polr3f, Socs6, Vmo1, Lect2, Cox7a1, SERHL2, Cryz, Krt8, Mtmr2, Cnksr1, C14ORF39, Dctpp1, Fbxo6, Myh3, Ftsj1,
Mgam, Foxo1, Tmem171, Mrgprx2, Mthfs, Met, Orc5, Lcn8, Ankar, Prmt6, Lyg1, Hyal3, Wbp2nl, C9ORF173, Rbmx2, Oas2, Sds, Pros1, Guca2a, Sectm1b, Jrk, C5ORF28, Prr5, Ccl22, Pask,
Dapl1, Ppp1r3a, Aoc3, CXORF57, P2ry12, Inpp5d, Napepld, Antxrl, Tsga13, F10, CYP3A5, Sult1b1, Ugt2a3, Usp1, Ptges3l, Zbtb10, Tbx19, Gypc, Bik, Cd302, Hoxd13, Trim54, Cep290, Reep4, Il31ra,
Igf2bp2, Mpg, Xrcc2, Trdmt1, Epo, Duoxa2, Slc35f4, Zdhhc12, Sult2b1, Papolb, Slc25a45, Cdkl3, Vnn1, Cd96, Abhd16b, Aadac, MMP23B, Sftpa1, Or4k1, Herc6, Eef2kmt, Pop1, Hpgd, Cetn1, Alox5ap,
Il24, Il1a, Mzt1, Maml3, Tex13b, Cgrrf1, Gtsf1l, Ribc1, Tnfsf4, Tcl1, Gphb5, Slc4a11, Ccdc86, Syt5, Nol11, Prss23, Ripor3, C1ORF53, Ifrd2, Scgb1a1, Dnm2, Clhc1, Fbxl20, Hbp1, Cdc20,
Art1, Phkg1, Gpx6, Anpep, F2, Rnase10, Alpi, Nmi, Reep6, Nell1, Or4d5, Wee2, Zcchc24, Tlr6, Pf4, Lyrm2, Htr6, Arhgap10, Spata1, Slc17a3, Sost, LOC100129520, Fscn3, Mtx1, Hsd3b1,
Klf10, Gnrhr, Sp6, Cnot6, Guca2b, Fam98a, Oxgr1, Dcxr, Riiad1, Ube2w, Mybpc2, Itprid1, Itk, Mrpl14, Hrh4, Tm7sf2, Gfpt2, CYP4A22, ZNF627, Slc4a1ap, Otoa, Dcbld1, Actn2, Pola1, Gtf3a,
Fam151b, Mab21l3, Satl1, Or13g1, Arid3a, Pou4f2, Tssk4, Zbtb8a, Pkhd1, Npl, Insrr, Cdh19, Arhgap30, Orc1, C7ORF31, Hoxb9, Slc16a3, Krcc1, Cfd, Thbs1, Faf1, Gcc2, Ly96, Esrp2, Rpa3,
Tcap, Lipf, Zwilch, Pxk, Or5a1, Siglecl1, Serpina6, Abca12, Arpp19, Eif4ebp2, Ccdc14, Ppp1r3g, Dbf4, Icam2, Prkab1, C10ORF32, Wdr62, Gna15, Dnaaf19, Atf7ip2, Gkn1, Gpatch3, Tssk2, Spata19, Ctsw,
C15ORF48, Parp9, OR11A1, Fbp1, Cldn18, Trib2, DAZ2, C14ORF79, A1cf, Elovl3, Tal2, Bet1l, Adamts13, Zbtb8b, C8ORF33, Blvrb, Krt7, Ankrd22, Tmem120a, Lenep, Il17rd, Adamts15, Dolk, Krt28, Lum,
Dmrt1, Eif2ak1, Yipf4, Slc41a2, Nudt13, Heyl, Asb17, Cd5, Slc39a8, Apof, Nrn1l, Jmjd8, Cyb5r2, C9ORF152, Nog, Obscn, Pawr, Mad2l2, Fndc7, Tmem220, Crygd, Plxnd1, Rcn3, Lox, Cwc27,
Asb10, Six6, Bhlha15, C11ORF24, Fmo2, Nipal1, Sec14l3, Nanp, Rcc1l, Matn4, Nkd1, Il1rap, Tox3, Serpina10, Syngr4, Spz1, Krt36, Gbp4, C17ORF53, Cysltr2, Pdzk1, Atp23, Yipf7, Gdnf, Tssk3

Gene set: intermediate isthmic part of the dorsal raphe nucleus
